# 6-phosphofructokinase activity

Organism: Escherichia coli K-12
Source: Gene Ontology annotations
Aspect: molecular function
Evidence codes: EXP inferred from experiment; IBA biological aspect of ancestor; IDA direct assay; IEA electronic annotation; IMP mutant phenotype

Catalysis of the reaction: ATP + D-fructose-6-phosphate = ADP + D-fructose 1,6-bisphosphate.

Genes annotated directly (2):
- pfkB (6-phosphofructokinase 2): enables, IDA PMID:149128; IEA; IBA
- pfkA (6-phosphofructokinase 1): enables, IMP PMID:125265; EXP PMID:2953977; EXP PMID:3158524; IDA PMID:4229913; 2 more

Identifier: GO:0003872
Synonyms: 6-phosphofructokinase reduction
Parent terms: is a phosphofructokinase activity
